Set: ONS76
Species: Homo sapiens
Database: Harmonizome dataset CCLE Cell Line Gene Expression Profiles
Set type: cell line
Association: gene-cell line associations by differential expression of gene across cell lines
Measurement: gene expression by microarray

High expression (229):
LRP1B, PCYOX1L, COL4A6, SLC27A1, SLC26A7, LEFTY1, VGLL2, HS6ST2, GRIN2B, PCDHB15, LRIG3, HSD17B3, KRT75, PCDH7, POU5F2, LPAR6, ZNF117, ZG16B, SLITRK6, ATRN, CX3CL1, TP53TG1, MIR205HG, KCNJ2, P3H4,
CELSR2, COL4A5, CYP4X1, LOC286059, SLC4A11, PCDHB2, ZNF600, CFHR2, CFH, HCRTR2, B4GALNT4, COL9A3, LOC100507384, ANKRA2, SYPL1, SEMA3F, MIMS2, CRLF1, LIPA, G6PC3, PCDHB12, ASIC2, ACKR1, SERINC3, TMEM59L,
ANKRD65, FMO3, DDR1, LAMA1, TMC7, POMGNT1, ZNF208, LOC100506731, PAX1, EPHB4, ZNF385D, DMRTA1, NCSTN, PLXDC2, AQP10, C6, B3GNT1, CDH5, CDS2, ANOS1, NOL4L, DMRTA2, PLEKHH2, CREG1, ZNF846,
TMEM94, CHPF, KCNJ2-AS1, MIR205, SLC39A10, SEMA4F, PCDHGA10, LOC284632, C7, ANO8, PCDHB14, STRADA, ZNF561, LOC100270804, GALNS, DMBT1, KCNE5, PPP1R14C, TUSC7, ORAI3, SNX7, MIRLET7BHG, RASSF10, CMTM7, SHISA3,
LOC100507461, PLEKHG5, LOC646268, PLIN4, GPCPD1, BRD7P3, NPFFR1, LOC284837, ADRA1D, CCDC3, LOC644656, KIAA1217, CRACR2B, KIAA1671, PCDHB10, LOC100506718, PDGFA, IL33, CLSTN1, RFX3, FZD5, HDHD5-AS1, ITFG1, RPN2, IL1RAP,
GLT8D1, TMEM63B, ZNF436-AS1, RBM12B-AS1, NRBP2, RCN2, LPGAT1, MMP10, NAGLU, CAPS, NDN, GPR32, SERTM1, PYCR2, CADM3, TINAGL1, LINC00342, ZNF337, TMEM209, IQCK, CIMAP2, DKFZp434L192, SPINK5, ICAM1, CLDN20,
FOXP1-IT1, TMTC2, NRG1, HSPG2, DEFB126, JAG1, CXCL6, ZNF558, ODAD4, SPATA16, KRT15, HAS3, SLC2A4RG, SLC71A1, ZMYM1, TMC2, ERAP2, FKTN, TMEM270, PCDHGA1, LOC284080, NSG1, PIGT, XYLT2, CYP2B7P,
MAU2, PALMD, OTUB2, CDH8, BPIFB4, ZBED5, LOC100506325, GLI3, KCNQ1OT1, ADGRL3, PCDH20, TRIM45, UMOD, CDH4, TP73, LINC00174, LYPD6B, DLL1, HS3ST3B1, COL14A1, PRIMA1, FUCA1, CASP12, LINC00470, GRM3,
FMO2, PTGS2, KRTAP4-6, COLGALT1, PDC, MIP, ZNF512B, ETAA1, MRI1, PIGO, RBBP9, MAVS, PCYOX1, KIAA0040, PNMA8B, NETO2, KLHL26, XPR1, MGC12916, TBX4, ADAMTS18, PGF, PON2, PIGV, SLC45A1,
KCNK17, ZNF211, MIA3, SLC2A9

Low expression (208):
NKAPD1, PPP1R15B, CTNS, CUL5, DCSTAMP, GLOD4, TIMM8B, TXNRD1, PREB, RAB33B, RCHY1, SNX1, ZC3H15, ST7-AS2, SAE1, ZW10, EAF1, PTPN11, PRLHR, LACTB2, PPIE, LRRC31, GRSF1, TSN, CWF19L2,
STK26, UBE2N, ARCN1, JAKMIP2, SIK2, ZNF280D, FDX1, HYLS1, U2AF1L4, YWHAH, RASSF3, PCID2, FBXO22, TULP1, LOC100505782, MED6, SDAD1, NHLRC2, GRIN3B, ARPP19, QTMAN, LINC02880, KLF11, BIRC2, GAPVD1,
ATF1, CA5BP1, TAS2R8, DLAT, EIF4E, DCUN1D5, PAFAH1B1, PPM1G, RAB9B, PFDN5, TBC1D15, LILRB5, LAMTOR3, CISD2, ATG101, SRSF9, CUL4A, FER1L5, RUVBL2, SPMAP1, AASDHPPT, ZNF410, RAB21, DDX6, ACAT1,
ALKBH8, SNHG15, NCBP3, PITHD1, GTF2F1, CAB39, MAX, DDX10, IL4R, ADAM1A, USP28, RBM7, CPXM1, ACOT12, RAB11A, PAK6-AS1, MRPL44, CALM3, USP9Y, DCK, MRPL54, GALK2, OAZ2, SRP54, RSL24D1,
RGL4, REN, BARX2, SEPTIN4, NIPA2, SVOP, SLC26A8, RPIA, RTN3, NECAP1, TLK1, OST4, POLR2F, ANKLE2, RIT2, XRCC1, SET, PPIF, SMG6, PIH1D1, NAA50, CLDN9, LINC00290, ALG9, PPP6C,
GCM1, PPP2R1B, EXO5, TAFA4, HYCC2, NPAT, SCO1, FYRD1, SNRPD2, AP2S1, HOMEZ, ELP5, PSMB1, ANKFN1, MRFAP1L1, TINAG, ANKRD17, RAB11FIP1, CALML6, CIPC, KRT20, PSKH2, SDHD, GPATCH2L, LINC02915,
LOC339685, LOC100130452, SMCO4, ARFIP1, RHBDD1, WBP11, ENOSF1, C2orf80, UBL3, LIN54, SMG9, SF3B5, DIP2B, KLF13, OXER1, LIN52, PNOC, GEMIN7, ARF1, KCNC4, FBXO7, TAF11, IDI2-AS1, ZNF232, MPZ,
AAGAB, FEM1C, PHF11, CCDC77, DIABLO, LINC00305, KCTD5, LOC100505938, ZZEF1, ATXN3L, ADCY10, ACTR2, PTGES3, KIR2DL3, TBC1D26, SENP2, CCDC93, SMG5, ABHD10, COXFA4L2, PPP1R7, MRM3, CDK8, FTL, CFD,
PSPC1, CHMP1B, NOXO1, PACSIN1, HSPA1A, MCRS1, HTR2A, CFAP95
